Disease: Craniodiaphyseal dysplasia
Species: Homo sapiens
Database: Orphanet rare diseases and associated genes
Description: Craniodiaphyseal dysplasia is a rare sclerotic bone disorder with a variable phenotypic expression with massive generalized hyperostosis and sclerosis, particularly of the skull and facial bones, that may lead to severe deformity.
Identifier: ORPHA:1513
Parent terms: is a Cranial malformation; is a Primary bone dysplasia with increased bone density; is a Genetic cranial malformation

Associated genes (2):
- SOST (sclerostin): disease-causing germline mutation(s), PMID:21221996
- SP7 (Sp7 transcription factor): disease-causing germline mutation(s), PMID:36436818
